# cervical intraepithelial neoplasia; papillomavirus infections; uterine cervical neoplasms

Organism: Homo sapiens
Source: Harmonizome dataset GAD Gene-Disease Associations
Set type: disease
Association: gene-disease associations curated from genetic association studies
Measurement: genetic association by data aggregation from genome-wide association and other genetic association studies

disease cluster belonging to disease group cancer (Genetic Association Database)

Genes (9):
TAP1, TP53, IFNG, HLA-G, TNF, IL10, TGFB1, IL6, TAP2
